Organism: Homo sapiens
Source: Harmonizome dataset Phosphosite Textmining Biological Term Annotations
Set type: biological term
Association: protein-biological term associations by occurrence of biological term in abstracts of publications describing phosphosite on protein
Measurement: association by text-mining

Genes (96):
ABI1, ADAM12, AKT1, ALK, ARHGEF7, AXL, BAD, BMX, CASP8, CBL, CD5, CHUK, CSF1R, CSF2RB, CTLA4, CTTN, DNM1, EGFR, EIF4EBP1, EPHA2, EPHB3, EPOR, ERBB3, EZR, FGFR1,
FGFR4, FLT1, FOXO3, GAB1, GAB2, GP1BA, GSK3A, GSK3B, IGF1R, IKBKB, IL1R1, IL2RB, IL6ST, IL7R, INSR, IRS1, IRS2, JAK2, KDR, KIT, LCP2, MAPK1, MAPK3, MAPK8, MAPK9,
MET, MTOR, MUC1, MYD88, NF2, NOS3, NTRK1, NYAP2, OCLN, PAK1, PDGFRA, PDGFRB, PDPK1, PELP1, PIK3AP1, PIK3R1, PIK3R2, PIK3R3, PLCG1, PLCG2, PRKCD, PRKCZ, PTK2, PTPN6, RELA,
RET, RPS6, RPS6KA1, RPS6KB1, RPS6KB2, SHC1, SHC3, SMAD2, SRC, SSTR2, STAT1, STAT3, STAT5A, SYK, TEK, TGFBR1, TIE1, TLR8, TOM1L1, TSC1, TSC2

Gene list: p85
